# Fc-gamma receptor signaling pathway

Organism: Homo sapiens
Source: Harmonizome dataset GO Biological Process Annotations 2023
Set type: biological process
Association: gene-biological process associations from curated gene annotations
Measurement: association by literature curation

A series of molecular signals initiated by the binding of the Fc portion of immunoglobulin G (IgG) to an Fc-gamma receptor on the surface of a signal-receiving cell, and ending with regulation of a downstream cellular process, e.g. transcription. The Fc portion of an immunoglobulin is its C-terminal constant region. (Gene Ontology, GO_0038094)

Genes (25):
ABL1 CD247 FCER1G FCGR2B FCGR3A FGR FYN HCK LCK LIMK1 LYN MYO1G PAK1 PLA2G6 PLD2 PLPP4 PRKCD PRKCE PTK2 SRC SYK VAV1 VAV2 VAV3 YES1

Link: http://amigo.geneontology.org/amigo/term/GO_0038094
